Relations of Homo sapiens HSD3B1 in curated interaction databases, through Pathway Commons

HSD3B1 interacts with AQP6 (IntAct/BioGRID) [PMID 32296183]; CALR (IntAct) [PMID 32814053]; DLST (IntAct) [PMID 32814053]; FGFR3 (IntAct) [PMID 32814053]; GBA1 (BioGRID) [PMID 34644545]; GSN (IntAct) [PMID 32814053]; H2BC9 (IntAct/BioGRID) [PMID 30021884]; HSD3B2 (IntAct/BioGRID) [PMID 28514442, 33961781]; NEK7 (IntAct) [PMID 32814053]; PRKN (BioGRID) [PMID 35256949]; SLC16A13 (IntAct/BioGRID) [PMID 32296183]; TMEM14B (IntAct/BioGRID) [PMID 32296183]; UGGT1 (IntAct/BioGRID) [PMID 30021884].